Organism: Mus musculus
Source: miEAA, miRTarBase mature

microRNAs (2):
- mmu-miR-1199-5p
- mmu-miR-1897-5p

microRNA set: Atp10b
